# mitochondrial phosphate ion transmembrane transport

Organism: Saccharomyces cerevisiae S288C
Source: Gene Ontology annotations
Aspect: biological process
Evidence codes: IEA electronic annotation

The process in which a phosphate ion is transported across a mitochondrial membrane, into or out of the mitochondrion.

Genes annotated directly (2):
- MIR1 (Mir1p): involved in, IEA
- PIC2 (Cu/Pi carrier): involved in, IEA

Identifier: GO:1990547
Parent terms: is a phosphate ion transmembrane transport
